Set: hsa-miR-512-5p
Species: Homo sapiens
Database: Harmonizome dataset TargetScan Predicted Nonconserved microRNA Targets
Link: http://www.targetscan.org/cgi-bin/targetscan/vert_70/targetscan.cgi?mirg=hsa-miR-512-5p
Set type: microRNA
Association: target gene-microRNA associations predicted using nonconserved miRNA seed sequences
Measurement: association by computational motif search

Genes (422):
GPC5, RINT1, CYP3A5, DMXL2, NANP, RBM34, TNFSF12-TNFSF13, DCAF17, GJA1, GPRC5B, NFKBIZ, CCPG1, TBC1D8B, TNFSF13, DEFB132, ZNF300, SHQ1, DNAJC12, ZSCAN12, EFCAB5, GAPT, SOD2, LCT, TOX3, RECK,
KNL1, PPM1B, TMEM135, LEMD3, PTCD2, EXOSC6, CENPF, ZNF460, UBQLN1, SNX13, HNRNPH1, TMPRSS13, CD5L, ASPH, IPO11, ECT2L, RIBC1, BBS10, ZNF257, RBM41, C2, POP7, VWA5A, SLC1A3, MAP10,
HPSE, TYMS, ZNF107, RCBTB2, SCO1, BTN3A2, BNIP2, STARD8, RBMXL1, HEPH, PARP16, ZSCAN23, DNAAF6, DPY19L4, DIO2, TTF2, FLT4, BTN3A1, NEUROD6, TRIB2, IFT57, ITGAM, SIRT5, DNAH7, SLC39A14,
IFITM10, INTS14, CLRN1, CTSV, MROH9, ATRX, GNL3L, SYNPO2, IL6, UNC5CL, OAZ2, MINDY4, SORCS1, PHTF2, SFT2D3, DMAC1, CIBAR2, ZFX, NEUROD1, ZNF681, DCC, BCL2L2, BBS4, HSPA12A, PGM3,
PLEKHA5, BCKDHB, GNAO1, EPB41L4B, BRWD1, FOXL2NB, IPPK, NECTIN2, B3GAT3, BHLHE40, USP1, MTCP1, DBF4, KIAA0753, PKD2, TAX1BP3, PLAA, RNF6, EGFR, ZNF233, GZMB, SLC66A3, RNF138, PAIP2B, MIMS1,
INPP5E, HPR, GUCA1B, NDRG1, ARL4C, SLC22A31, TTC16, NUP133, CENPL, KCNE3, SSH1, SERPINB9, SLC35A2, ZNF474, PCNX1, SHLD2, ZNF536, KCNC1, HP, ADORA2A, CCDC3, CLDN18, RND3, CPNE8, ACTR1B,
ZNF273, ISCA1, ZNF430, C5orf15, DEPP1, WDR5B, CLEC2B, MEGF9, DSCR4, ITM2C, ELF1, AGAP1, RIMS1, SLCO2A1, CEP97, PTGER3, UBR5, NOD1, TMX1, PRKG2, ZNF254, MMGT1, WIPF1, FAM149A, CFAP69,
TRIL, CD44, MKRN2, ZNF100, LHCGR, ST7, PNLIPRP3, SNAP91, TMCC2, INHBB, MC2R, SLC66A1LP, RNF38, ARHGAP18, DENND1B, CAPN5, NELL2, DDX6, MRAP, TIGAR, CDCP1, C15orf32, TPSG1, PCSK1, ALDOB,
LZTR1, PLEKHG1, RNF169, TXNRD3, PLAAT3, GLUD2, PTPN7, LOX, SYCP2L, CD300C, MN1, DCAF4L2, LMO3, LZTFL1, RXFP3, FAM221B, PRAMEF12, COX16, REG1A, SRSF8, OR7D2, PRPF38A, SYNJ2BP-COX16, CYP4F22, THUMPD3,
MRAP2, MAPKAP1, GYG1, TFDP1, NDUFAF4, PHF6, METTL21A, INSYN2B, CLIC5, TMPRSS11B, IL4R, FAM110C, STX17, CNNM3, NTRK2, IL18, ST8SIA4, ABI2, PSMD10, ATG12, ZNF805, ARHGAP32, C2orf69, SEMA3A, PARS2,
ARLN, DENND2C, HTR7, C17orf67, FCGR2C, FCGR2A, TRAPPC3L, SACK1C, TM4SF20, NHLRC2, DBX2, EGLN1, SPAG9, PRKG1, GYPE, SLC17A8, ZNF649, ARFGEF2, H2BC18, TACC1, CYP2C18, APOL3, ZNF764, EID2, SNTB1,
CCNO, C1QB, PPP1R12B, EIF3A, TMEM213, ZDHHC17, LRAT, FNBP1L, MAGEE2, AKAP7, BBIP1, METTL13, KRTAP4-4, STOM, SLC71A2, PNPLA3, UFM1, ARFIP2, JCAD, LAMP2, GALNT12, QDPR, RHOT1, FEN1, TUBAL3,
C20orf173, XKRY, ODF2L, FCGR3A, GRIA3, KIR2DS5, TMEM202, SNTN, KIR2DS3, MPC1, GATAD2B, BRI3, GDF10, HTR4, PPM1H, KXD1, ATP2B3, MAGOHB, PFKFB2, PARP11, GLUD1, CAMLG, RNF139, FN3KRP, AKR1C3,
ARL3, LRRTM2, GJB7, XKRYP7, TXNDC16, PCMTD2, NF2, OLFML2A, GSTM3, ST13, MSN, SHCBP1, PKDREJ, PLA2G4B, GPNMB, SYTL5, FBXO32, IFNL1, TMEM201, JMJD7-PLA2G4B, CRB2, MYC, PEAK1, CXCL5, RPE65,
EHF, ZC3HC1, ULK3, NUP153, CBX7, NEUROD4, NFE2, GDA, BMP6, TUBD1, GPR39, ADCY5, NIN, KIDINS220, USP4, CPT1B, ZNF365, OLFM4, NFATC2IP, FRMD4A, RCSD1, RNF43, RD3, ALG9, TSLIG3A,
PRSS54, SEMA5A, CDC25B, SH2D4A, KRT77, GUCY1A1, NDUFAF5, CEP68, BLTP2, DNAJB2, DENR, MAL2, RAB17, HABP4, DDX17, SLC10A3, TDRD6, RABGAP1, TRHDE, BLOC1S2, SSX2IP, ZNF197, ADAMTS2, VGLL2, CMBL,
SLC19A3, BMP8B, PTPRO, ANO3, OGA, FAM227A, TOR1AIP1, GPSM3, TP53RK, TMEM170B, RUFY3, HCCS, TMEM217, CCDC198, LSS, PDGFD, CYB5D2, KCND2, SMIM8, C10orf53, LRRC8B, RAB18
